# IKBKB (inhibitor of nuclear factor kappa B kinase subunit beta)

Organism: Homo sapiens
Source: TFLink, small-scale evidence

Targets (7):
- VCAM1 (vascular cell adhesion molecule 1): inferred by curator [TRRUST]; PMID 29087512, 18600306
- TP53 (tumor protein p53): inferred by curator [TRRUST]; PMID 24006445, 29087512
- CXCL8 (C-X-C motif chemokine ligand 8): inferred by curator [TRRUST]; PMID 29087512, 12296854
- NOS2 (nitric oxide synthase 2): inferred by curator [TRRUST]; PMID 17478759, 29087512
- NANOS2 (nanos C2HC-type zinc finger 2): inferred by curator [TRRUST]; PMID 17478759, 29087512
- MMP9 (matrix metallopeptidase 9): inferred by curator [TRRUST]; PMID 29087512, 18600306
- CD44 (CD44 molecule (IN blood group)): inferred by curator [TRRUST]; PMID 29087512, 18600306
